Klhl13
Mus musculus, miEAA, miRTarBase mature

microRNAs (9):
mmu-miR-329-3p, mmu-miR-362-3p, mmu-miR-466d-5p, mmu-miR-466f-3p, mmu-miR-466i-3p, mmu-miR-466i-5p, mmu-miR-466k, mmu-miR-466l-5p, mmu-miR-467f
